Organism: Mus musculus
Source: MSigDB 2026.2.Mm, GO biological process

Members (7):
- Anks4b (ankyrin repeat and sterile alpha motif domain containing 4B)
- Filip1 (filamin A interacting protein 1)
- Ppp1r9b (protein phosphatase 1, regulatory subunit 9B)
- Cttnbp2nl (CTTNBP2 N-terminal like)
- Luzp1 (leucine zipper protein 1)
- Ush1c (USH1 protein network component harmonin)
- Filip1l (filamin A interacting protein 1-like)

Gene list: GOBP_PROTEIN_LOCALIZATION_TO_ACTIN_CYTOSKELETON
protein localization to actin cytoskeleton
Exact source: GO:1903119
